# anchoring junction

Organism: Gallus gallus
Source: Gene Ontology annotations
Aspect: cellular component
Further genes annotated only to more specific terms: 419
Evidence codes: IEA electronic annotation; ISS sequence or structural similarity

A cell junction that mechanically attaches a cell (and its cytoskeleton) to neighboring cells or to the extracellular matrix.

Genes annotated directly (3):
- ADA (adenosine deaminase): located in, IEA; ISS
- DBN1 (drebrin 1): located in, IEA; ISS
- DSTYK (dual serine/threonine and tyrosine protein kinase): located in, IEA; ISS

Genes annotated directly: located in, IEA (51):
- A0A8V0X3V8
- A0A8V0Y9A5
- ADGRL3 (adhesion G protein-coupled receptor L3)
- AMOT (angiomotin)
- AMOTL1 (angiomotin like 1)
- ARHGAP21 (Rho GTPase activating protein 21)
- ARHGAP24 (Rho GTPase activating protein 24)
- ARHGAP25 (Rho GTPase activating protein 25)
- CD2AP (CD2 associated protein)
- CD99L2 (CD99 molecule like 2)
- CDC42BPB (CDC42 binding protein kinase beta)
- CDHR2 (cadherin related family member 2)
- CLIC2 (chloride intracellular channel 2)
- COPS3 (COP9 signalosome subunit 3)
- CTNNA3 (catenin alpha 3)
- DLG1 (discs large MAGUK scaffold protein 1)
- DNMBP (dynamin binding protein)
- EPB41L4B (erythrocyte membrane protein band 4.1 like 4B)
- FBF1 (Fas binding factor 1)
- FBP2 (fructose-bisphosphatase 2)
- FCHSD2 (FCH and double SH3 domains 2)
- FER (fer (fps/fes related) tyrosine kinase)
- FERMT2 (fermitin family member 2)
- FYB1 (FYN binding protein 1)
- HMCN1 (hemicentin 1)
- ITGB3 (integrin subunit beta 3)
- KCND2 (potassium voltage-gated channel subfamily D member 2)
- KDR (kinase insert domain receptor)
- KRIT1 (KRIT1, ankyrin repeat containing)
- LIN7C (lin-7 homolog C, crumbs cell polarity complex component)
- LOC107050638 (vinexin-like)
- LOC107050955 (plectin-like)
- LOC121109863 (microtubule-actin cross-linking factor 1-like)
- LOC395944 (voltage-gated sodium channel SNS)
- LPP (LIM domain containing preferred translocation partner in lipoma)
- MAPRE2 (microtubule associated protein RP/EB family member 2)
- PACSIN2 (protein kinase C and casein kinase substrate in neurons 2)
- PCDH12 (protocadherin 12)
- PECAM1 (platelet and endothelial cell adhesion molecule 1)
- PKN2 (protein kinase N2)
- PKP2 (plakophilin 2)
- PKP4 (plakophilin 4)
- PTPRJ (protein tyrosine phosphatase, receptor type J)
- PTPRU (protein tyrosine phosphatase, receptor type U)
- RAP1B (RAP1B, member of RAS oncogene family)
- RAPGEF2 (Rap guanine nucleotide exchange factor 2)
- SCN5A (sodium voltage-gated channel alpha subunit 5)
- SNTA1 (syntrophin alpha 1)
- SNTB2 (syntrophin beta 2)
- VASP (vasodilator-stimulated phosphoprotein)
- XIRP1 (xin actin binding repeat containing 1)

Genes annotated directly: located in, ISS; IEA (8):
ACTN1, ACTN4, CDH2, CTTN, GJA1, MIP, SRC, YES1

Identifier: GO:0070161
Synonyms: anchoring cell junction
Parent terms: is a cell junction
Child terms with annotated genes: cell-cell junction (351); cell-substrate junction (139)
